Organism: Homo sapiens
Source: LncTarD

Targets, other relation (1):
- HNRNPH3 (heterogeneous nuclear ribonucleoprotein H3): Unexplained recurrent spontaneous abortion, transcriptional regulation, inflammatory response; PMID 34484222

Regulator (lncRNA or gene): RP11-115N4.1 (long independently transcribed non-coding RNA 2932)
